GeneRIF Biological Term Annotations
Organism: Homo sapiens
Source: Harmonizome
Statements describing functions of genes distilled from biomedical publications

slc25a36: DTX3L, SLC25A33, SLC25A36
  solute carrier family 25 (pyrimidine nucleotide carrier), member 36.  (NCBI Entrez Gene Database, 55186)
chchd4: CHCHD4, TP53
  coiled-coil-helix-coiled-coil-helix domain containing 4. CHCHD4, a component of human mitochondria, belongs to a protein family whose members share 6 highly conserved cysteine residues constituting a -CXC-CX(9)C-CX(9)C- motif in the C terminus (Hofmann et al., 2005 [PubMed 16185709]).[supplied by OMIM, Mar 2008] (NCBI Entrez Gene Database, 131474)
olf: CTNNB1, MYOC, RUNX2, SOX9, SPP1
ag1478: EGFR, GBF1, PTAFR
zbtb7a: EEF1A1, INS, SOX9, ZBTB7A
  zinc finger and BTB domain containing 7A.  (NCBI Entrez Gene Database, 51341)
creld2: CRELD2, GDF2, MANF
  cysteine-rich with EGF-like domains 2.  (NCBI Entrez Gene Database, 79174)
mlst8: CAD, MLST8, MTOR
  MTOR associated protein, LST8 homolog (S. cerevisiae).  (NCBI Entrez Gene Database, 64223)
retroposition: APP, GLUD1, GLUD2, MAPT, TAF1L
tssk1b: TSSK1B, TSSK2
  testis-specific serine kinase 1B. TSSK1 belongs to a family of serine/threonine kinases highly expressed in testis (Hao et al., 2004 [PubMed 15044604]).[supplied by OMIM, Mar 2008] (NCBI Entrez Gene Database, 83942)
scaper: CCNA2, SCAPER
  S-phase cyclin A-associated protein in the ER.  (NCBI Entrez Gene Database, 49855)
nacetyldglucosaminecalix4arene: MGAT3, MGAT5
clcnkb: BSND, CLCNKB, KCNJ1, SLC12A3
ext2: EXT1, EXT2, EXT3
  exostosin glycosyltransferase 2. This gene encodes one of two glycosyltransferases involved in the chain elongation step of heparan sulfate biosynthesis. Mutations in this gene cause the type II form of multiple exostoses. Alternatively spliced transcript variants encoding different isoforms have been noted for this gene. [provided by RefSeq, Jul 2008] (NCBI Entrez Gene Database, 2132)
hk3: CEBPA, HK3, KLF5, PML, RARA, SPI1
  hexokinase 3 (white cell). Hexokinases phosphorylate glucose to produce glucose-6-phosphate, the first step in most glucose metabolism pathways. This gene encodes hexokinase 3. Similar to hexokinases 1 and 2, this allosteric enzyme is inhibited by its product glucose-6-phosphate. [provided by RefSeq, Apr 2009] (NCBI Entrez Gene Database, 3101)
ubxn1: BRCA1, UBXN1
  UBX domain protein 1.  (NCBI Entrez Gene Database, 51035)
gbp5: GBP5, NLRP3
apj: AGTR1, APLN, APLNR, BDKRB1, MAPK14
atf7ip2: ATF7IP2, SETDB1
  activating transcription factor 7 interacting protein 2.  (NCBI Entrez Gene Database, 80063)
darexaban: UGT1A10, UGT1A9
klhdc1: KLHDC1, KLHDC2
  kelch domain containing 1.  (NCBI Entrez Gene Database, 122773)
parkinsonismdystonia: PRKN, SLC6A3
siglec15: SIGLEC15, TNFSF11
jade1: CSNK1A1, CTNNB1, JADE1, NPHP4, PKD1, VHL
rhebl1: MYCBP2, RHEB, RHEBL1
  Ras homolog enriched in brain like 1.  (NCBI Entrez Gene Database, 121268)
pesticideinduced: ABCB1, GSTP1, SLC6A3
metallic: PHLPP1, PHLPP2, TRPV1
fmnl1: FMNL1, SRGAP2
  formin-like 1. This gene encodes a formin-related protein. Formin-related proteins have been implicated in morphogenesis, cytokinesis, and cell polarity. An alternative splice variant has been described but its full length sequence has not been determined. [provided by RefSeq, Jul 2008] (NCBI Entrez Gene Database, 752)
capsazepine: IL11, SCNN1D, TRPV1
  A benzazepine that is 2,3,4,5-tetrahydro-1H-2-benzazepine which is substituted by hydroxy groups at positions 7 and 8 and on the nitrogen atom by a 2-(p-chlorophenyl)ethylaminothiocarbonyl group. A synthetic analogue of capsaicin, it was the first reported capsaicin receptor antagonist. (Chemical Entities of Biological Interest Ontology, CHEBI_70773)
gmfg: GMFG, TLR4
  glia maturation factor, gamma.  (NCBI Entrez Gene Database, 9535)
incb: DYNC1H1, SNAPIN
